GO term: endonuclease complex
Species: Saccharomyces cerevisiae S288C
Database: Gene Ontology annotations
Description: A protein complex which is capable of endonuclease activity.
Identifier: GO:1905348
Parent terms: is a intracellular protein-containing complex; is a catalytic complex
Child terms with annotated genes: endoribonuclease complex (28); endodeoxyribonuclease complex (3)
Aspect: cellular component
Evidence codes: IPI physical interaction

Genes annotated directly (4):
- RAD1 (ssDNA endodeoxyribonuclease RAD1): part of, IPI PMID:17636031; IPI PMID:23299942
- RAD10 (DNA repair protein RAD10): part of, IPI PMID:17636031; IPI PMID:23299942
- SAW1 (DNA-binding protein SAW1): part of, IPI PMID:23299942
- SLX4 (Slx4p): part of, IPI PMID:17636031

Further genes annotated to more specific terms (31):
GRC3 IPI1 IPI3 IRE1 LAS1 MMS4 MUS81 NME1 POP1 POP3 POP4 POP5 POP6 POP7 POP8 PSP2 RAI1 RAT1 RIX1 RMP1 RPM1 RPM2 RPP1 RPR1 RPR2
SEN15 SEN2 SEN34 SEN54 SNM1 SSC1
